Organism: Bradyrhizobium diazoefficiens USDA 110
Source: iModulonDB, dataset modulome
Method: independent component analysis of an RNA expression compendium
Expression variance explained: 3.79%

Member genes:
- blr3216
- blr3225
- blr3212
- blr3224
- blr3215
- blr3214
- blr0318
- blr3221
- bll7626
- blr3223
- blr3222
- bll4766
- bsl3211
- blr3220
- blr3217
- blr0317
- blr7089
- blr7629
- blr0315
- blr0316
- bsl7085
- bll6222
- blr2588
- blr2581
- blr0314
- blr0319
- blr3218
- blr0320
- blr3219
- bsr3213
- blr2585
- blr7314
- blr2806
- blr2583
- bll7627
- blr7090
- blr3278
- blr2337
- blr2586
- blr7040
- bll4765
- bll7628
- blr3205
- blr2272
- bll0768
- blr3201
- blr3202
- blr3200

iModulon: NnrR iModulon
Regulator: NnrR
Function: Nitrogen metabolism	
Category: Nitrogen
Overlap with the known regulon: precision 33%, recall 70%
